Organism: Homo sapiens
Source: Enrichr library Jensen COMPARTMENTS
Set type: proteins located in a subcellular compartment
Resource: http://compartments.jensenlab.org/

Genes (185):
CARD10, SRPX2, SCGB3A1, HBB, FAM167A, TRIM45, CARD11, BCL10, ALB, PON1, CYP4F2, GSTT1, XRCC1, RASSF1, FCHSD2, HSA-MIR-92A-3P, UBE2N, MED28, CES2, SORBS1, RHNO1, DEPDC7, RBMY1A1, PRKAB1, IL2,
CACNA1F, MTM1, HARS1, STBD1, DNAJC28, SP9, NDUFB8, SSTR2, MALT1, IL4I1, MLYCD, SNED1, NAT2, CXCL8, RUBCN, CD4, CYP1A1, CTLA4, MTRNR2L5, CRYZ, CARD9, HPGDS, MDM2, MTHFR, SNRPD2,
CETP, HSA-MIR-122-5P, ERLEC1, PTGS2, IKBKG, CAPN10, AIP, GJA4, NME2, ACCS, MTHFD1, IL6, SPEN, AGER, SPP1, ACD, MIR920, XYLB, CYP2A7, HSA-MIR-196A-5P, CD8A, SNRPD1, SUB1, SERPINH1, HSA-MIR-146A-5P,
TNF, TP53INP2, CYBA, BAD, DPYD, SERPINB7, SLITRK1, ADAM33, PCA3, ZNF410, OGG1, CYP2C18, FOXE1, LGALS2, PNP, RRM1, MYG1, TRAF6, CLEC4C, TMT1B, HLA-DRB1, C1QTNF3, COL18A1, SHD, RNF213,
APEH, CXCR2, NINJ2, NUDT16L1, DCXR, SLK, IL4, IL36B, VKORC1, CEBPE, CSNK1A1, CCR4, USP9X, SMS, NME1-NME2, CD209, IL21, PANX3, IL22RA1, HABP2, MUC5B, KERA, TGFB1, MRPL49, DIO3,
CHIT1, LY96, EPM2A, HSA-MIR-149-5P, AGL, ADAM17, NDST1, HSA-LET-7C-5P, HSA-MIR-499A-5P, HSA-MIR-218-5P, ERCC2, NME1, CYP11B2, CPA2, AGT, NAT1, LCTL, HSA-MIR-106B-5P, EDN1, HLA-DRB5, SPART, GNRH1, PLCE1, PLEKHO1, MGMT,
TRIAP1, RBCK1, GPX4, KIR2DL2, GNB3, ERCC6L, GSTP1, FBXW2, ERICD, ABR, CARD14, IL1RN, PDZK1IP1, MBD1, KIR2DL1, NHLH1, SP6, CBL, HSA-MIR-18A-5P, CYP2A13, TGM2, SBDS, LY86, NQO1, ACE,
ABCA1, GSTM1, BLK, CSF2, CBY1, VDR, IL10, GCNT2, KIR2DL3, XRCC3

Gene set: CBM complex
